NR6A1 (nuclear receptor subfamily 6 group A member 1)
Homo sapiens, ChEA3 tissue library, adipose

Content: genes co-expressed with the factor in samples of this tissue

Co-expressed genes (300):
POU2F3, RBM22P2, RP1-34L19.1, RBFOX3, CFAP107, CA14, NOL4, RP1-296G17.3, RP11-548H18.2, FAM74A4, NLGN3, MIP, PEAK3, EPHX4, UBTFL11, MEIOSIN, SLC35G3, RP11-47F1.1, KB-1980E6.2, RP4-673D20.6, NIFKP4, OR7E21P, NEUROD1, CTB-60B18.10, TBC1D3JP,
OR7E55P, BRD7P1, MDGA2, THRAP3P1, LRRC19, RP3-455H14.1, RP5-928E24.4, RP3-347M6.2, ABC7-42418200C9.1, TNRC18P3, PHF5AP1, MKI67P1, RP11-72K17.1, STK33P1, AP000357.4, HTATSF1P1, KRTAP5-4, PRAMEF17, RP11-525E9.1, YBX2P1, EEF1A1P31, MTRF1LP2, CCNL2P1, DNAJC19P1, RP11-109N23.5,
RP11-375N9.2, RP11-159K7.1, CH507-42P11.1, OR4F6, OR7E148P, HMGN1P30, CBX1P2, CRB1, RP11-179A10.2, RPL6P2, SEC63P2, UBE2V1P9, PTGES3P3, RP11-349G13.3, Z69890.1, RPL7P10, RP11-451G4.2, SLC13A1, RP11-603J24.7, RP11-356C4.6, TNFSF15, ABC13-47656900H15.1, TUBBP2, AC140076.1, TMEM239,
C10orf67, AOC1, AC008686.1, AANAT, AKNAD1, IL1RAPL1, AC009948.7, RP11-567O18.1, CENPUP2, RPS4XP13, RPS13P2, SERBP1P5, WI2-89927D4.1, RP11-423E7.1, MKRN9P, RP11-694O4.1, CTD-2017C7.3, ZNF285, OTUD4P1, CYP51A1P2, AC083899.1, AC005752.10, TAGLN2P1, UNC93B3, RP11-680E19.1,
EEF1A1P33, AC138517.6, FTOP1, RBMXP4, STPG2, SMIM18, RP11-820K3.2, AICDA, GBA3, ADD2, RP11-571F15.3, RPS7P1, PSMC1P2, TAS2R3, NRBF2P5, ZNF492, AC012454.4, BEND2, RP1-179N16.3, XKR4, TAT, RP11-484L7.1, RP11-15G8.1, HNF4A, TNIP3,
LPAR3, NUCLEOLINP1, TPI1P1, NKX3-1, USP27X, KCTD9P1, TMEM121B, GJA1P1, NFE2L3P1, AP004289.2, RP11-101E3.5, CTD-2521M24.13, FTH1P11, WBP2NL, KRT18P5, TPT1P4, SLC18A1, TUBBP1, DAW1, BIRC7, RP11-234A1.1, COL19A1, AC074141.3, OPRK1, ATP8A2,
MYH7B, LIN52, HDAC1P2, LCA5L, GP1BA, TPH1, MTCO3P11, AGBL2, MARVELD2, ALG1L1P, PABPC1L2A, TTC39C, SUCLG2P4, RPL7P21, EEF1A1P25, CCNB3P1, PLD5, ARHGAP44, SYCP3, TATDN2P3, PRKCZ, BCORP1, MIR9-1HG, AC004076.9, RP11-44F14.1,
CTD-2370N5.3, DPP6, DLGAP1, ATP2C2, HMGN2P3, B3GALT1, CCR4, PSMC1P10, LTB4R, GCNT3, BTNL8, CACNA1A, CD3G, PPIAL4G, MIA2, SULT1A1, BTBD9, EFR3B, FTH1P7, CDKL1, RP11-542C16.2, PPIL6, STAG2, WIPF3, GDAP1L1,
DDX11L9, SLC25A48, RNASEH2B, SERAC1, STK31, CACNA1E, MMACHC, MYO15A, FAM186B, SLC52A1, VRK3, FGF8, ZNF786, SH3TC2, SLC36A2, TMEM105, LANCL3, MS4A2, SLC26A4, RP11-38O23.4, SLC60A2P1, ZNF483, LRRC37A, SAMD12, KCNMB1,
KCNJ3, KCNJ15, SERPIND1, KCTD4, CYCSP35, MSX1, PPM1N, GPATCH2, MIX23, TRIM72, PGBD4, AGAP14P, DSTNP1, TIMM50, ZSWIM1, HSPA1B, SFI1, TFAP2B, CFAP157, ELAVL3, EMX2, CLC, ACVR2B, RPL7P9, GBP1P1,
ZNF652, ZNF333, PCDH15, ETFBKMT, ZNF280B, CNNM2, ARGFXP1, SLX4IP, RSKR, DYNLT2, PCSK2, SCUBE1, DCLRE1C, CELF5, ZNF546, SLC30A7, PTGES3P1, CIMIP2A, EFNA5, PARD6B, B3GAT2, RNF39, ALG14, RP11-354K4.1, MTRNR2L7,
MYO3B, DCUN1D3, RP11-147I3.1, INTS6, RPGRIP1, ZNF200, DPF3, GPM6A, CDKL4, AL031664.1, RPS6KA6, BCDIN3D, STXBP4, MIR1915HG, STRIP2, CTD-2062F14.2, TMEM266, TRIM63, RAD54L2, ADRB1, C16orf54, FGF18, SHISA2, RP11-270M14.1, ATP1A4
